Therapeutic Target Database, patented-recorded target

Drugs by highest clinical status
Patented: DZ9 (inhibitor); AC1LJNG0 (inhibitor); STK696827 (inhibitor)
Investigative: Deamido-NAD (binder); Nicotinamide-Adenine-Dinucleotide (inhibitor)

Function: Catalyzes the reversible adenylation of nicotinate mononucleotide (namn) to nicotinic acid adenine dinucleotide (naad).
EC number: EC 2.7.7.18
Class: Kinase
Synonyms: nadD of Escherichia coli (strain K12); Nicotinate mononucleotide adenylyltransferase of Escherichia coli (strain K12); NaMN adenylyltransferase of Escherichia coli (strain K12); Deamido-NAD(+)Nicotinate-nucleotide adenylyltransferase pyrophosphorylase of Escherichia coli (strain K12); Deamido-NAD(+) pyrophosphorylase of Escherichia coli (strain K12); Deamido-NAD(+) diphosphorylase of Escherichia coli (strain K12)
Gene: Bact nadD
Target: Bacterial Nicotinate-nucleotide adenylyltransferase (Bact nadD)
